# Neutrophil, Bone marrow, Acute Myeloid Leukemia

Organism: Mus musculus
Source: CellMarker 2.0
Tissue: Bone marrow
Condition: Acute Myeloid Leukemia

Marker genes (1):
- Elane (elastase, neutrophil expressed): experiment (PMID 32179751)

Cell Ontology: CL:0000775
Papers: Dissecting the early steps of MLL induced leukaemogenic transformation using a mouse model of AML. Nature communications 2020 (PMID 32179751)
